BIOCARTA_GSK3_PATHWAY
Homo sapiens, MSigDB C2, Enrichment Map gene sets

Genes (18):
- APC (APC regulator of Wnt signaling pathway)
- AXIN1 (axin 1)
- CCND1 (cyclin D1)
- DVL1 (dishevelled segment polarity protein 1)
- EIF2AK2 (eukaryotic translation initiation factor 2 alpha kinase 2)
- FZD1 (frizzled class receptor 1)
- GJA1 (gap junction protein alpha 1)
- GSK3B (glycogen synthase kinase 3 beta)
- LBP (lipopolysaccharide binding protein)
- LEF1 (lymphoid enhancer binding factor 1)
- MYD88 (MYD88 innate immune signal transduction adaptor)
- NFKB1 (nuclear factor kappa B subunit 1)
- PDPK1 (3-phosphoinositide dependent protein kinase 1)
- PIK3CA (phosphatidylinositol-4,5-bisphosphate 3-kinase catalytic subunit alpha)
- PIK3R1 (phosphoinositide-3-kinase regulatory subunit 1)
- PPP2CA (protein phosphatase 2 catalytic subunit alpha)
- RELA (RELA proto-oncogene, NF-kB subunit)
- WNT1 (Wnt family member 1)
